phosphatidylinositol phosphate binding (GO:1901981)
Caenorhabditis elegans, WormEnrichr library Coexpression Predicted GO Molecular Function 2018

Set type: genes predicted for the term from their co-expression with genes already linked to it

Genes (143):
aap-1, abi-1, air-1, aka-1, ari-1.4, ari-2, athp-2, atx-3, bath-42, C27D9.1, C55B6.1, cdc-25.1, cdc-48.1, ced-7, cgt-3, chl-1, cku-70, clk-2, cpb-3, cpna-3, cua-1, cup-5, cyb-2.1, cyb-2.2, cyld-1,
daf-2, dcap-2, drp-1, drsh-1, dut-1, dvc-1, edc-3, eif-2A, eri-1, F02E9.7, F23H11.2, F35G2.1, fsn-1, gei-17, gla-3, gld-3, glh-3, glp-1, gna-2, him-18, hira-1, hop-1, hpr-17, ikke-1, ima-1,
ima-2, imb-2, imp-3, inx-14, ipla-2, ipla-3, ire-1, K12D12.5, kin-18, kin-4, lag-1, lem-3, lex-1, lin-45, mel-26, mes-1, met-2, mex-1, mex-5, mex-6, mom-2, mre-11, mrp-4, msh-2, mtm-6,
natc-1, nfx-1, nish-1, nmy-2, npp-10, npp-14, npp-9, nte-1, oma-2, orc-1, pak-2, pash-1, patr-1, pgap-1, pink-1, pold-1, pole-1, pos-1, ppk-3, psme-4, ptc-1, puf-6, puf-7, rars-2, rbg-3,
rcor-1, rme-6, rpt-1, rskn-1, rtel-1, samp-1, sel-10, sel-5, sin-3, sinh-1, skn-1, slfl-5, sms-1, spn-4, srgp-1, T05H10.1, T16G12.6, tbc-2, tbc-9, tbcd-1, tim-1, uba-1, ubq-1, ufd-3, usp-46,
usp28, vha-7, vps-16, vps-35, vps-41, wago-1, wdr-4, wee-1.3, wrn-1, xpo-3, Y73B6BL.29, ythc-2, zer-1, zipt-11, ZK524.4, ZK973.1, zyg-11, zyg-9
